Organism: Mus musculus
Source: Gene Ontology annotations
Aspect: biological process
Evidence codes: IDA direct assay

Genes annotated directly (1):
- Lefty1 (left right determination factor 1): involved in, IDA PMID:15062104

GO term: negative regulation of nodal receptor complex assembly
Any process that stops, prevents or reduces the frequency, rate or extent of nodal receptor complex assembly.
Identifier: GO:1900124
Synonyms: down regulation of ActRIIB.ALK4.EGF-CFC complex formation; down regulation of nodal receptor complex assembly; down regulation of nodal receptor complex formation; down-regulation of ActRIIB.ALK4.EGF-CFC complex formation; down-regulation of nodal receptor complex assembly; down-regulation of nodal receptor complex formation
Parent terms: is a negative regulation of protein-containing complex assembly; is a regulation of nodal receptor complex assembly
Regulates: negatively regulates nodal receptor complex assembly
